PMC9633745-mmc2.xlsx-Table S1-Up-regulated In Muse-MSCs
Homo sapiens, Enrichr library Rummagene signatures

Study: PMC9633745
Set type: gene sets mined from supplementary tables of open-access papers
Resource: https://rummagene.com/

Labelled up (1037):
TP53RK, ABCF1, MTMR2, MDGA1, SMOC1, F8A1, PHETA1, WASH4P, MMP14, ME1, GPAT3, TMEM117, TRAF7, MRPS12, FCF1, TSPAN13, SYTL3, BCAR1, ARHGDIA, KIRREL1, DDR1, SYVN1, SCARF2, PEDS1-UBE2V1, DNAJB11,
BAP1, COL5A1, COA6, LRRC59, SINHCAF, MRPL52, SACK1G, ANXA10, AHRR, KIAA0930, DUSP3, GCLM, WASHC1, RNF145, DOT1L, CDC42SE1, IPO4, POLD4, NSUN2, DHX34, SFT2D1, ZNF365, CRLF1, ADAMTS10, PRG4,
DNAJC15, WLS, PFDN2, UTP11, DHX30, CHMP6, ANAPC1, KMT2D, MTLN, SERPINE1, ITPR3, MALSU1, ATP8B2, NFATC2, KCNC4, GPRC5C, ABHD2, DUSP2, DDX18, PNO1, TFPI2, FABP5P3, ZNG1F, F8A3, PTPRN,
TRIM16L, GAS1, BAK1, SDE2, NDUFB1, DHRS4, GBA2, KIFC3, LZTR1, SCAP, RPS17, TNFSF11, PSMD2, ADAM12, SUGCT, LRFN4, COA4, MAP3K2, PPP2R5D, TMEM184B, FSTL3, EIF5A, ABCC10, MALL, ANKH,
SLC2A1, RRP15, NDUFC2, MORN4, FAM216A, LDLR, DISP2, PGAM5, NHERF2, PNPT1, FAM174C, COX16, CYP51A1, TLNRD1, SLC39A14, GABARAP, GATAD2A, HEXIM1, GTF2IRD1, FXR2, MCAM, POLR1C, GPC1, PLXNA4, MYBPH,
ZNF281, BGN, PRR5L, FRMD8P1, CMTM3, FZD6, TRA2B, ZBTB7B, HACD2, VASN, TTLL12, IFITM10, FKBP4, LYPLA2, ZFAND5, KDM6B, CACNA2D3, RPL36, PDGFA, CCL26, SSH1, SSBP3, DGCR8, RPL39, POP5,
SART1, PRPF8, EDEM1, MLPH, ADGRA3, HDAC5, CTNNB1, POLG, HMGXB3, PGD, IKBKE, CEP164, CDK17, ATXN2L, HNRNPH1, LIF, URB1, SHISAL1, UQCRQ, MFN2, SLC4A2, EXTL3, MTAP, DDX21, TRIM61,
KLHL18, COL4A1, ABR, PSMA6, SRSF7, CPNE2, BLOC1S2, OSBPL3, MTERF1, RBM19, CENPB, CAMKK1, FOXD1, ATP10A, PES1, DCSTAMP, P4HA3, RAB11FIP3, SLC26A6, DHRS4L2, SOCS2, TXNRD1, CEP170B, ATP6V0B, MRPS17,
INPPL1, EHD1, DHX15, RGS2, SNRPGP15, RASA1, MAZ, DHRS9, SNAPC4, EMILIN1, IL6, TNFRSF10B, PICALM, GPATCH4, SH3BP4, KCNG1, SNRPF, WNT5B, EYA2, TNFRSF10C, MTHFS, THADA, CD276, CNTROB, AP1B1,
PAGR1, PTGS1, BMP2, EIF3B, POP1, CTDP1, PLEK2, HDAC1, LPCAT2, SCD, ESRRA, SRD5A1, AMPD2, PTPA, MRPL23, ATG16L1, LRP12, CLK2, ASXL1, DNAJB5, TRIB1, KLF16, MED24, TOMM5, SLIRP,
LHB, CD82, CSRNP1, TIPARP, DYNLT3, DHX37, EIF3J, ZNG1E, TKT, WDFY2, RBIS, ATOH8, DDX10, IGF2BP3, GPAM, PDGFRB, RRP7A, LRPPRC, MYBBP1A, KLHL26, SRF, ABCE1, TPST1, TIGAR, BMS1,
ATP5F1EP2, NOL9, ATP5ME, ZCCHC14, AKR1C2, STC1, CENPW, SH3PXD2B, EWSR1, HYOU1, UPK3BL1, SCAF1, AKR1C3, KCTD5, TFRC, KCNAB2, PTBP1, ITGA2, POLRMT, SYTL5, STK24, PFKFB3, FBRSL1, CSPG4, SLC35F2,
MICALL2, SH2B3, RFLNB, TYK2, DOHH, EIF4G1, NRP1, CMC2, PLK3, YRDC, INSIG1, TUBB3, PSMA2, POLR2J2, TET3, ACLY, SMPD4, BOP1, NDUFB9, HYPK, WNT9A, KDM5C, MSMO1, PFKP, LRP8,
TXNDC5, SUSD5, EIF5AL1, ADGRG1, SEC14L2, HDGFL3, POLR3K, RASSF9, MFSD12, DPH2, CHKB, LTV1, E2F7, FGFRL1, HSPA1A, JARID2, NADK, MAN2C1, GTF2H2, HPCAL1, PTGES, CSK, PNPLA3, SNRPD1, ZNG1B,
MALT1, GALNT6, CGB1, TNK2, NUP58, ANPEP, VPS37B, TIMP3, SMTN, FRMD5, FADS1, ROMO1, PUM3, BAIAP2, CYTL1, NUMBL, SRXN1, FMNL3, UBE2S, CALB2, MAP1A, CCDC8, PRKCA, EGR3, NUS1,
ZNF746, COL7A1, GLS, HAPLN1, ZNRD2, BOLA3, NDUFAF4, ACAP3, ATAD3C, CHST11, SLC25A32, NFIL3, ARHGAP44, AACS, PTGR1, AKR1C4, FASN, GDPD3, TRIM28, SRSF2, DLL3, JMJD6, PTP4A1, HS3ST3A1, MTA2,
MRPL53, PURB, WNT7B, GPS2, FBXO32, GLA, ZFYVE27, UPP1, VMP1, FRMD8, ATAD3B, SLC36A1, IMMP1L, IRGQ, SMOX, ATP13A1, RGS20, TEX10, GTF2H2C_2, CGB3, TMEM259, ABCC3, PTPRE, VEGFA, ZNF316,
LBH, AEN, KRT81, PLA2G4A, KIF1C, ATP1B3, NDUFC2-KCTD14, SUN2, POLR2J3, STIP1, CNOT12, WDR91, TBX3, UCK2, TBC1D4, HMCN1, PENK, KIFC2, RPL38, PEX6, ARCN1, CIAO2A, CHURC1, BRMS1, LYPD1,
ARAP1, RCC2, SCRIB, MYO9B, PDPR, CHPF2, RPL17, SLC16A1, CRIP1, IFNE, RHOT2, SIPA1L1, WASH3P, ZBTB40, NME2P1, TUBA4A, UNC5B, PHLDB1, STK35, CENPV, CERK, CDK5RAP2, CHFR, COL27A1, MT2A,
SLC19A2, GNG5, RRP12, KCNK3, GATD3, FABP5, SREBF2, DUS1L, PTHLH, RPS26P11, RPS27, LAMB3, YKT6, PSMD11, CHD9, TMEM250, TAOK2, IGFBP5, AKT2, IFI30, HMGCR, ELL2, C1QBP, AMIGO2, TNFRSF21,
ADAM19, SDC1, MAK16, FTH1, ATAD3A, MRPS28, COL16A1, TBX2, GALNT10, SDC4, MRPL57, CLCF1, NGEF, NETO2, MAD1L1, CSF1R, MRC2, IRF2BPL, HAS1, ATPSCKMT, SMN2, SOCS1, RABGGTB, CHSY1, MRPS18C,
SYNJ2, SMAD7, SNRPG, RUNX3, PXN, ZNF593, PRRC2A, SLC20A1, MPHOSPH6, DNM1, BOLA2B, HOXB2, DUSP5, SYNDIG1, MICA, PLAUR, FBXL19, PAM16, VASP, PRDX1, ATP5MF, IPPK, PGF, MBD3, ADAMTS5,
ITGA10, ATP2A2, DLX5, GTF2H2C, S100A2, STK38L, SEM1, MYO10, NAV3, KHSRP, CHST3, ARSI, HSPE1, SLC9A1, ENPP1, TMEM233, NACC1, ITGA5, TGFBI, FADS2, EIF4H, MICAL2, KCNN4, MFSD2A, THUMPD2,
QSOX2, RPS10, STK36, LIMK1, LPXN, BMP4, TNFRSF10A, NOLC1, BTBD19, TRAPPC14, RBM14-RBM4, WDR37, RPS13, SLC6A8, CRIPT, SKIL, TOMM22, DIP2B, FPR1, RPS21, CHST2, SQLE, GALNT9, NOTUM, LOXL3,
MAMLD1, SERINC2, SBF1, HIP1, MRPL20, GEMIN6, DCBLD1, RAI1, HTRA3, TIMM8B, ALKBH8, ZNG1C, MRPL12, IL21R, AKR1C1, ARHGEF17, SPACA6, TNFRSF10D, NDUFB6, EME2, HS3ST3B1, IVNS1ABP, CCDC86, SNRPE, UQCC5,
MEF2C, CRADD, TAFA5, DNMBP, MRTFA, CHMP1B, NCS1, DOCK10, TNPO2, U2AF2, ADAMTS14, ERF, SGSM3, DDX51, GTF3C3, F2RL1, FHOD1, BCAR3, BMAL1, NQO1, INPP5A, TWF1, PTRH2, GRB10, TMX4,
ZNG1A, STX1A, CRYBB2, BRAT1, FURIN, MTSS2, NDUFS5, LRRC15, UTP25, DNLZ, TAF1C, AREL1, RPTOR, HBEGF, NOL4L, RGCC, BMP1, PTPMT1, KIF7, EML1, PPME1, RASA4, WDR4, ZNF282, PTPRU,
VARS1, RPL36A, XPR1, FLRT2, LONP1, PPARD, SULF1, LRWD1, TDG, CSF1, IRS1, DVL1, SCX, SV2A, MLXIP, ZEB1, ZRANB2, UCN2, WDR55, SLC17A9, SNRPD3, RUNX1, MAP3K4, SPECC1, BHLHE40,
LAPTM4B, RPS26, TRIM16, CRYGS, UBE2O, PTGS2, TMA7, TENM3, CGB2, TNS1, THOC3, POMT2, SEC11C, ILF3, TLE1, MT1X, SMG5, GDNF, LZTS2, NME2, ADIPOR2, NOP2, UNKL, NRP2, RHOBTB3,
MYLK, TGFB1, RASA3, LTO1, IER3IP1, STARD4, ATXN7L3, MSC, F8A2, CLIC3, FZR1, ZNF469, GPR68, BRD9, SERINC5, SAMD4B, HMGCS1, CASC3, LRRC75A, DCUN1D5, BAG6, ASPHD1, POLR2F, ARFGAP2, FRMD4A,
RASA4B, MAVS, PITPNM1, DHX8, ATP5MK, ALDOA, ID3, ZNF335, PUS1, BOLA2, PHLDA1, POLR2J, TRMT1, TSC2, GPSM1, ZBTB17, PDCD11, DNAJB2, TARDBP, FLNC, ZNF703, EMG1, CLDN14, AGAP3, TYW3,
NME1-NME2, SIK2, GSR, PHRF1, SLC4A7, EPS8L2, PLCG2, NUDT16, CAPN15, GRWD1, HOMER2, INHBA, LETM1, RTKN2, NGF, UBP1, TGFB2, MAP7D1, COPS9, AGRN, PPP1R14C, PHLDA2, IL11, FKRP, DHX16,
RCC1, CDKN1A, CGB5, CDCP1, NAA50, AP5B1, MID1, NDUFA7, HAPSTR1, GLI2, PSMD9, GNA11, TCF7, EPHB2, HSPBP1, DDX3X, VDR, GADD45B, PHC2, KRR1, METAP1, RPP21, NDUFA13, WASH2P, SELENOI,
LY6K, FIBCD1, NSMF, COL6A2, PHKG1, SREK1IP1, LRRC8C, RHOB, PTMA, ZNF207, COPS8, ELK1, WASH6P, ANO8, NREP, S100A6, SPRY4, NOP16, CCDC57, FERMT1, GDF15, NAT10, SAMD11, FUBP1, GPATCH11,
MID1IP1, NIBAN2, CEMIP, FHIP2B, PPP6R1, PROCR, RRP9, HSPB7, SACS, DNAJC11, CGB8, PIP4K2A, TAGLN3, WDR12, MICB, GRPEL1, ASPH, SPDL1, AMD1, DVL1P1, CHN1, CLIP2, SEC61A1, SMN1, KLF13,
PFKM, EGR1, MDM2, CAMK2A, RNF114, KLHL21, NT5DC2, PEDS1, HK1, PDLIM4, WNT5A, CBFB, SLC29A1, DHRS4L1, SIRPA, KCNMA1, FXYD5, HAS2, RPS28, NCDN, CIC, ZNF697, TAGLN2, SLC25A22, UPF1,
BAIAP2L1, PLPP4, ATP5F1E, COX17, USF1, GAK, PIP5K1A, MIF, CCAR2, CRTC1, PRPS1, GNG5B, TTYH3, UQCR10, B4GALNT1, CEBPZ, NPEPPS, ANKRD10, DNAJA3, LFNG, DLX2, NHSL3, HNRNPL, VARS2, DCBLD2,
RPL37, GPR183, LDB2, LACC1, IER3, NMB, SLC25A13, EXOSC4, TIMM10, HNRNPM, GPX3, STK11IP, RNASEK, VEGFC, CLUH, EREG, COLGALT1, SEMA7A, GRIA3, WDR81, MAPK8IP3, NOC2L, ASB6, CDIP1, PET100,
DIRAS1, PAQR5, MEF2D, SPHK1, SLC7A5, MICAL1, SRSF1, PODXL, SRSF3, PPP1R9B, TRABD, PRMT3, SEL1L3, EBNA1BP2, EDNRA, CCNL2, PECAM1, TNC, AOPEP, HMOX1, EDC3, FOXP4, HSPA1B, SNAI1, PHACTR2,
PWP2, PNPLA6, DGKD, B3GNT2, SOX4, NDUFA3, SPG7, H1-3, TSPAN2, GEMIN5, HSPB8, ULK1, RBM14, SALL1, UAP1L1, KRTCAP2, RRP7BP, E2F4, CGB7, PCNX3, NCLN, DACT1, TOMM34, USP7, CLDN4,
AGPAT4, ARFGAP1, PLAU, ID1, VWA1, BCL9L, HOXB6, SLC5A6, ALAS1, IRAK1, RICTOR, BAALC, TMEM158, PMEPA1, ITGA3, PCSK7, ABCD3, GEM, SURF4, L3HYPDH, TMA7B, TIMM8A, ELFN1, SCARA3, IL7R,
PVR, NOL6, PFKFB4, RRAD, PPP1R12C, TOM1, STRA6, HSPD1, SEC61G, ATP5MJ, G0S2, RPS29
